# Vitamin K metabolism and activation of dependent proteins

Organism: Homo sapiens
Source: Harmonizome dataset WikiPathways Pathways 2024
Set type: pathway
Association: protein-pathway associations from curated pathways
Measurement: association by literature curation

Genes (13):
UBIAD1, F7, F10, GGCX, NQO1, F9, AIFM2, PROZ, VKORC1, PROC, F2, PROS1, VKORC1L1

Link: https://www.wikipathways.org/pathways/WP5186.html
